KIF26A (Homo sapiens): relations recorded in curated interaction databases

KIF26A interacts with ARRB1 (IntAct/BioGRID) [PMID 17620599]; CASK (IntAct/BioGRID) [PMID 32707033]; CTAG1A (IntAct/BioGRID) [PMID 32296183]; CTAG1B (IntAct/BioGRID) [PMID 32296183]; DPF2 (BioGRID) [PMID 28533407]; GRB2 (IntAct) [PMID 19914172]; KCNJ2 (IntAct) [PMID 32541000]; MAGOH (IntAct/BioGRID) [PMID 26496610]; MAPK10 (IntAct/BioGRID) [PMID 20936779]; PKM (IntAct) [PMID 24606918]; PLCXD2 (BioGRID) [PMID 33961781]; PPP1CC (BioGRID) [PMID 30344098]; RHOB (BioGRID) [PMID 31871319]; TBC1D21 (IntAct/BioGRID) [PMID 32296183]; TOP3B (BioGRID) [PMID 35748872]; VIRMA (BioGRID) [PMID 29507755].